GO term: NAD+-diphthamide ADP-ribosyltransferase activity
Species: Pseudomonas aeruginosa PAO1
Database: Gene Ontology annotations
Description: Catalysis of the reaction: peptide diphthamide + NAD+ = peptide N-(ADP-D-ribosyl)diphthamide + niacinamide.
Identifier: GO:0047286
Synonyms: NAD-diphthamide ADP-ribosyltransferase activity
Parent terms: is a pentosyltransferase activity
Aspect: molecular function
Evidence codes: EXP inferred from experiment; IDA direct assay; IEA electronic annotation

Genes annotated directly (1):
- eta: enables, EXP PMID:18276581; IDA PMID:2170123; IEA
